Transcription factor: ZNF433 (zinc finger protein 433)
Species: Homo sapiens
Database: ChEA3 tissue library, skin
Content: genes co-expressed with the factor in samples of this tissue

Co-expressed genes (300):
RP3-481F12.1, RP11-587P21.1, RP11-221H10.1, RP11-384B12.2, RP11-526K21.2, CASP9, RP11-686D22.7, NDUFB4P1, RP13-685P2.8, POMGNT2, HMGN2P34, WNK4, RP11-123K3.4, RP11-74D7.1, CTD-2033A16.2, CYB5R5, PIGC, ZNF7, LRP5L, RP11-395L14.17, CSTF1, RPL39P40, AC007040.11, TMCO4, C17orf107,
SLC35B1, FYTTD1, KCNJ14, PELO, NANP, TRIM32, POLE3, CCDC200, C18orf54, SRIP2, AC016894.1, CNN3P1, ARGFXP2, RP11-1060J15.3, RP11-58A11.2, RP11-291O7.1, LARP4B, MPHOSPH10, SSX3, FANCF, WI2-89927D4.1, COX11P1, DSTNP2, TTK, CEACAMP3,
C1QTNF2, ZNF546, PNRC2P1, XRRA1, CYB5AP4, RP13-254B10.1, NR2F2, MAP6D1, RP5-1042K10.12, STK3, FAM76A, RP11-453E17.4, ADH5P3, RINT1, RP11-553K23.2, ZNF559-ZNF177, RP11-700P18.2, RP11-956A19.1, GTF2IP11, AL049794.1, TRGVB, CCDC77, RP11-5N19.3, GTPBP4, ZNF211,
UBE2W, KBTBD3, AC002398.9, MRPS9, ZNF547, AGGF1P1, TMEM214, RP4-756H11.5, CPT1C, CTD-2651B20.2, CTD-2583A14.11, TXNP6, FOXF1, ZNF189, SMIM10L1, ZNF736P3Y, RP11-234P3.4, ADAM20, MRPL47, TRAPPC13, FOXR1, ARRDC5, RP11-91P24.1, MAPRE1P1, NAP1L6P,
RP11-463C14.1, ARHGAP42P5, CTB-187L3.1, RP11-336N8.2, ZNF569, RP11-175B9.2, CPLANE1, CDAN1, VEGFC, BTBD6, NUP58, RP11-210K20.6, HMGB1P3, NDUFS3, SH3GL3, RP5-1132H15.3, ZNF718, GARRE1, RP11-489C13.1, DDX56, CTC-281F24.2, NIP7, ZSWIM7, YY2, RRP12,
ZNF611, OR2B2, AMY2B, UQCC4, FOLR1, TDG, OR10V3P, MRPS6, IL10, ATP5MFP1, RP11-552E4.5, RPL21P136, ZHX1-C8orf76, ZNF567, KRT18P63, TBK1, HMGN1P3, RP11-237P21.1, RP11-805L22.2, FAM13B, HDDC2, BLVRA, AAMDC, CRBN, DIXDC1,
ANKMY2, RP11-83A24.1, CR769776.3, SLC24A1, RP11-176H8.1, NKAPD1, RP1-203P18.1, RP11-291L22.9, FAM47E, AP003068.18, TOP3B, RP11-3K24.3, MIP, MTND2P9, AGGF1P2, C3orf38, MRPL36, RP11-347C12.3, ZBED11, RP11-756G12.1, CASP16P, TRPM6, NAT1, EDRF1, ERV3-1,
NMT2, RP11-331G2.6, RP11-449H3.3, LRRC34, NFE2, NFYB, NOS2P3, AP000936.5, RP11-235E17.2, RPL12P39, OOEP, PRORSD1P, TAF8, ZNF45, AC008264.4, FAM162B, MED28, MTND4LP1, ACTG1P19, ERG28, IMMP1LP1, RP11-294O2.1, RSPH10B2, PRUNE1P1, AHI1,
FDPSP7, HSD17B7P2, RAB41, PIGHP1, FBXW11P1, SEC14L1P1, HMGB1P37, RPS26P21, FTLP6, LURAP1, CEACAM8, RP4-701O16.5, MINAR2, FYRD1, DEPDC4, DUXA, YWHAQP5, TMPRSS11BNL, SDHAP1, ADAM5, CRTAM, RP11-480I12.9, ZNF549, TASL, RASSF1,
LIN37, AL049758.2, ZNF248, RP11-160C18.2, BTBD19, PDILT, RP11-96J15.2, DMBX1, DDX11L9, AC016549.1, CCDC150, MYBPC3, SLC26A8, WWP2, SNRNP40, NAA80, TLCD3B, RP11-157L3.11, AC009245.3, RPL39P18, AC110926.4, RPS26P31, MTERF1, GABRR1, CABYR,
NKX6-2, C3orf62, RP11-716A19.3, SH2B3, ARIH2OS, DBIL5P2, MIOX, CDC42EP3, PLEKHB2, TMIGD2, MTCO1P25, RP11-483G21.3, ZNF875, ZNHIT6, LINC00674, LINC03042, ZNG1B, PDE4C, RPS11P5, TERB1, TBC1D30, PAFAH1B3, RP11-927P21.12, ZIM3, PSG6,
RP11-40G16.1, NEK1, RP11-54C4.2, RB1CC1, CYP4F62P, LIMS3, NALCN, FRRS1L, RPS10P14, RPUSD4, RP11-1110J8.1, BP-2171C21.6, AC009967.3, AC073551.1, VDAC1P4, DR1, RPL34P22, AL354828.1, RPL10P3, SHOC1, CNTRL, SWSAP1, POU5F1B, RP11-270M14.1, WNT9B
